# xylosyltransferase activity

Organism: Gallus gallus
Source: Gene Ontology annotations
Aspect: molecular function
Evidence codes: IBA biological aspect of ancestor; IEA electronic annotation; ISS sequence or structural similarity

Catalysis of the transfer of a xylosyl group to an acceptor molecule, typically another carbohydrate or a lipid.

Genes annotated directly (2):
- LARGE1 (LARGE xylosyl- and glucuronyltransferase 1): enables, IBA; IEA; ISS
- LARGE2 (LARGE xylosyl- and glucuronyltransferase 2): enables, IBA; IEA; ISS

Further genes annotated to more specific terms (9):
RXYLT1, GXYLT2, GXYLT1, KDELC2, XYLT2, XYLT1, XXYLT1, KDELC1, POGLUT1

Identifier: GO:0042285
Parent terms: is a pentosyltransferase activity
Child terms with annotated genes: UDP-xylosyltransferase activity (9)
